Organism: Dictyostelium discoideum
Source: Gene Ontology annotations
Aspect: cellular component
Evidence codes: IEA electronic annotation

Genes annotated directly (1):
- DDB_G0281313 (hypothetical protein): part of, IEA

GO term: beta-galactosidase complex
A protein complex that possesses beta-galactosidase activity, i.e. catalyzes the hydrolysis of terminal non-reducing beta-D-galactose residues in beta-D-galactosides. In E. coli, the complex is a homotetramer; dimeric and hexameric beta-galactosidase complexes have been observed in other species.
Identifier: GO:0009341
Parent terms: is a catalytic complex
